# FOXA3 (forkhead box A3)

Organism: Homo sapiens
Source: ChEA3 tissue library, ovary
Content: genes co-expressed with the factor in samples of this tissue

Co-expressed genes (300):
HMGCS2, CLRN3, TSPAN8, EPS8L3, CDX2, SLC39A5, DDC, AC009965.1, CYP2S1, CES2, AC005077.5, GLYATL3, RP11-535N6.2, CHCHD2P5, ATG4AP1, RP11-68D16.1, RP11-680G24.1, DEFA6, RP11-701B6.1, RP11-160N1.11, RP11-230C9.1, RP11-123C5.5, RP11-432I13.5, RP11-43A1.1, DAMA-236L13.19,
AP000275.64, RP11-807E13.2, MTND4P11, OR7D1P, RP4-682E18.1, PRMT5P1, RP11-169D4.3, RP11-626A5.2, RP1-128O3.5, HMGB1P31, RP11-116B19.2, AIFM1P1, APOBEC1, HMGB1P12, ZNF971P, ALG3P1, HNF4A, LY6G6D, CH17-248H7.3, RP11-383G10.3, AC024937.2, CYCSP38, RP11-111F5.6, USP9YP4, RFKP2,
PHGR1, RPL21P121, PCDH8P1, AC004004.2, TRIM60P17, RP11-319C21.1, RP11-504G3.4, GAPDHP42, RPS6P16, PHB1P14, TMEM238L, LGALS4, RPL7AP65, DPEP1, OLFM4, RP1-138B7.4, AC004837.3, RP11-368M16.7, MYO1A, UBE2V2P2, EIF4E2P2, SSMEM1, OR7D4, SUMO2P3, CMB9-14B22.1,
DUX4L4, GAPDHP67, APOOP4, AC004938.5, RP11-726G23.12, RSL24D1P4, INSL3, PCOTH, OR5AN1, RPL21P103, PARP4P3, RP5-1061H20.3, RP11-552E4.3, NACAP6, GPA33, RP11-366L18.1, RPL7P26, RP11-83M16.1, CCL15-CCL14, HNRNPA1P19, RPL30P4, RP13-580B18.1, RP11-1099M24.8, RP11-378J18.6, AC006539.2,
AC074121.4, DUX4L28, PRAP1, RPL12P36, AC005019.2, RP1-49C23.1, RP11-546B8.5, SPINK1, SFTPA1, RP11-27M5.1, FAM3D, RP1-177A13.1, SFTPC, HSPE1P6, RPS15AP24, RP11-156F23.2, RPS12P18, ACY3, PRH1, RP11-416L21.1, NYAP2, RP11-719K4.3, C8orf74, EIF4A2P4, SMIM24,
MTCO1P42, NACAP5, MCRIP2P1, RPS15AP38, KRT18P46, PEBP1P2, RP11-73B2.6, AC013262.1, RP1-273G13.2, RP11-407P18.1, RP11-1212A22.7, NPIPB7, CCT5P1, RP11-164A6.1, CTC-505O3.1, CTD-2224J9.8, RP11-445N18.3, RP11-385J1.3, RP11-26H16.1, GMCL2, KB-226F1.4, CTD-2515H24.1, CTD-2290P7.1, RP11-216M21.9, FAM238B,
AC104634.3, RP11-112N19.2, RP11-301G23.1, HMGB1P9, GAS2, RP11-240E2.2, STX19, RP11-603K19.1, RP11-405A12.1, PABPC5, SERPIND1, RP11-433O3.1, RPL7P45, RP11-662B19.1, RP11-366M4.1, RPL23AP78, VIL1, PFN1P11, PDCD5P2, TPT1P14, RP1-7G5.5, RPL23AP18, RP11-734J24.1, RP1-303A1.1, AC007041.2,
PSMD4P1, SPDYE17, ARL6IP1P3, LY6G6F, RP11-151F5.2, MEP1A, A1CF, C11orf40, RP1-101G11.2, EEF1E1-BLOC1S5, RP11-200A13.2, PRH1-PRR4, CLLU1, CTD-2183H9.3, KRT18P49, ERN2, RP11-400K9.1, RP11-522B15.6, XXBAC-B444P24.10, CH17-39B16.1, IGHVII-28-2, GAPDHP59, AP000281.1, TXNP4, CXorf66,
HNMT, HSPE1P2, RP11-401N16.2, VTI1BP2, PBOV1, RP5-878I13.1, RP11-84H6.1, TFF3, RPL37P1, AHCYP4, RPL23AP15, RPL13AP23, AB019441.29, VTI1BP1, PSPHP1, GPR32, RP11-681N23.1, GPR15LG, ZDHHC11B, PRSS3, UQCRBP1, C11orf21, PIWIL1, CRYL1, APOOP5,
SLC18A2, PPIAP19, RPS20P2, EEF1A1P21, ARPC3P5, TTC38, CTD-2538A21.1, ENPP6, CTD-2561J22.2, RPL3P10, RP11-64D22.1, RP11-329A14.1, RP11-255M6.1, AADACL3, RP11-429P3.2, DUXA, PTPRH, KRT18P48, APOL5, AC097711.1, NR1H4, KRT8P36, GNL2P1, LRRC31, COX4I1P2,
CTD-2244C20.1, KRT18P66, RP11-336N8.3, HIGD1AP11, GJB1, MBLAC1, RP11-30K9.1, CLCN1, RP11-16F15.2, ATP8A2P3, RP11-466F5.4, RP11-317B17.3, PKLR, RPL30P7, RPS4XP7, RPL36P2, PPIAP6, RP11-12D5.5, TTC36, RETREG1, AC021016.7, PPIAP33, DEFA9P, AL135787.1, KIR2DS1,
CRKL, AKR7A3, RP11-254G11.1, PLEKHA3P1, CFC1, RPL21P65, CCL26, CLCA1, RP1-228H13.1, RAD21L1, H3P44, KIR2DL5A, DEFA8P, ISX, HNRNPCP4, RPS4XP5, R3HDML, MTCO3P21, AC068533.7, PITX2, TPT1P1, VN1R48P, ATF5, OR4G11P, HEPH
